Poor suck
Homo sapiens, Enrichr library DisGeNET

Set type: genes associated with a disease
Resource: https://www.disgenet.org

Genes (33):
- ATP7A (ATPase copper transporting alpha)
- BRAF (B-Raf proto-oncogene, serine/threonine kinase)
- CHAT (choline O-acetyltransferase)
- CHRNA1 (cholinergic receptor nicotinic alpha 1 subunit)
- CHRNE (cholinergic receptor nicotinic epsilon subunit)
- CNTN1 (contactin 1)
- DHCR7 (7-dehydrocholesterol reductase)
- HERC2 (HECT and RLD domain containing E3 ubiquitin protein ligase 2)
- HRAS (HRas proto-oncogene, GTPase)
- HTRA2 (HtrA serine peptidase 2)
- MAGEL2 (MAGE family member L2)
- MKRN3 (makorin ring finger protein 3)
- MKRN3-AS1 (MKRN3 antisense RNA 1)
- NDN (necdin, MAGE family member)
- NPAP1 (nuclear pore associated protein 1)
- PEX2 (peroxisomal biogenesis factor 2)
- PEX5 (peroxisomal biogenesis factor 5)
- PQBP1 (polyglutamine binding protein 1)
- PTS (6-pyruvoyltetrahydropterin synthase)
- PWAR1 (Prader Willi/Angelman region RNA 1)
- PWRN1 (Prader-Willi region non-protein coding RNA 1)
- RARS2 (arginyl-tRNA synthetase 2, mitochondrial)
- RHBDF2 (rhomboid 5 homolog 2)
- SIK1 (salt inducible kinase 1)
- SLC25A22 (solute carrier family 25 member 22)
- SLC52A1 (solute carrier family 52 member 1)
- SLC5A7 (solute carrier family 5 member 7)
- SNHG14 (small nucleolar RNA host gene 14)
- SNORD115-1 (small nucleolar RNA, C/D box 115-1)
- SNORD116-1 (small nucleolar RNA, C/D box 116-1)
- SNRPN (small nuclear ribonucleoprotein polypeptide N)
- TALDO1 (transaldolase 1)
- TSEN54 (tRNA splicing endonuclease subunit 54)
